GO term: histone H3K56 deacetylase activity, NAD-dependent
Species: Bos taurus
Database: Gene Ontology annotations
Description: Catalysis of the reaction: histone H3 N6-acetyl-L-lysine (position 56) + NAD+ + H2O = histone H3 L-lysine (position 56) + 2''-O-acetyl-ADP-D-ribose + nicotinamide. This reaction transfers an acetyl group attached to a lysine residue in H3K56 to NAD, producing nicotinamide.
Identifier: GO:0140765
Synonyms: NAD-dependent histone deacetylase activity (H3-K56 specific); NAD-dependent histone H3-K56 deacetylase activity; NAD-dependent histone H3K56 deacetylase activity
Parent terms: is a histone deacetylase activity, NAD-dependent; is a histone H3K deacetylase activity
Aspect: molecular function
Evidence codes: IEA electronic annotation

Genes annotated directly (1):
- SIRT6 (sirtuin 6): enables, IEA
